positive regulation of pseudopodium assembly (GO:0031274)
Mus musculus, miEAA, GO Annotations indirect mature

microRNAs (38):
mmu-miR-101a-3p mmu-miR-101b-3p mmu-miR-1195 mmu-miR-124-3p mmu-miR-125a-3p mmu-miR-125a-5p mmu-miR-125b-5p mmu-miR-133a-3p mmu-miR-143-5p mmu-miR-144-3p mmu-miR-149-5p mmu-miR-193b-3p mmu-miR-1a-3p mmu-miR-221-3p mmu-miR-222-3p mmu-miR-26a-5p mmu-miR-29a-3p mmu-miR-29b-3p mmu-miR-29c-3p mmu-miR-301b-3p mmu-miR-3089-5p mmu-miR-30e-5p mmu-miR-3102-3p mmu-miR-329-3p mmu-miR-330-5p
mmu-miR-340-5p mmu-miR-351-5p mmu-miR-362-3p mmu-miR-384-3p mmu-miR-3967 mmu-miR-425-5p mmu-miR-466d-5p mmu-miR-466i-5p mmu-miR-466k mmu-miR-466l-5p mmu-miR-466q mmu-miR-5121 mmu-miR-804
